Organism: Arabidopsis thaliana
Source: Gene Ontology annotations
Aspect: molecular function
Evidence codes: IDA direct assay

Genes annotated directly (1):
- PTR2 (peptide transporter 2): enables, IDA PMID:7656990

GO term: high-affinity oligopeptide transmembrane transporter activity
Enables the transfer of oligopeptide from one side of a membrane to the other. In high-affinity transport the transporter is able to bind the solute even if it is only present at very low concentrations. Oligopeptides are molecules that contain a small number (2 to 20) of amino-acid residues connected by peptide linkages.
Identifier: GO:0015334
Synonyms: high affinity oligopeptide transporter activity
Parent terms: is a oligopeptide transmembrane transporter activity
